Organism: Xenopus laevis
Source: Gene Ontology annotations
Aspect: biological process
Evidence codes: IDA direct assay; ISS sequence or structural similarity

Genes annotated directly (2):
- pcna.S (proliferating cell nuclear antigen S homeolog): acts upstream of or within, IDA PMID:16949367
- foxo1.L (forkhead box O1 L homeolog): acts upstream of or within, ISS

Further genes annotated to more specific terms (9):
fbxw7.L, rnft1.L, klhl40.S, fmr1.S, fmr1.L, fbxw7.S, rnft2.S, rnft2.L, prmt5.S

GO term: positive regulation of protein catabolic process
Any process that activates or increases the frequency, rate or extent of the chemical reactions and pathways resulting in the breakdown of a protein by the destruction of the native, active configuration, with or without the hydrolysis of peptide bonds.
Identifier: GO:0045732
Synonyms: positive regulation of cellular protein breakdown; positive regulation of cellular protein catabolic process; positive regulation of cellular protein catabolism; positive regulation of cellular protein degradation; positive regulation of protein breakdown; positive regulation of protein catabolism
Parent terms: is a positive regulation of catabolic process; is a regulation of protein catabolic process; is a positive regulation of protein metabolic process
Regulates: positively regulates protein catabolic process
Child terms with annotated genes: positive regulation of proteasomal protein catabolic process (9); positive regulation of ubiquitin-dependent protein catabolic process (3)
